# positive regulation of microtubule polymerization or depolymerization (GO:0031112)

Organism: Saccharomyces cerevisiae
Source: YeastEnrichr library GO Biological Process 2018
Set type: genes annotated to a Gene Ontology biological process

Genes (12):
- ASK1 (Ask1p)
- BIM1 (microtubule-binding protein BIM1)
- DAD1 (Dad1p)
- DAD2 (Dad2p)
- DAD3 (Dad3p)
- DAD4 (Dad4p)
- DAM1 (Dam1p)
- DUO1 (Duo1p)
- HSK3 (Hsk3p)
- NAP1 (histone chaperone NAP1)
- SPC19 (Spc19p)
- SPC34 (Spc34p)
